Transcription factor: BPTF (bromodomain PHD finger transcription factor)
Species: Homo sapiens
Database: ChEA3 tissue library, adipose
Content: genes co-expressed with the factor in samples of this tissue

Co-expressed genes (300):
KMT2A, PRDM2, BOD1L1, RP11-274B21.1, EP300, VPS13B, MBD5, CDC42BPA, NOPCHAP1, ZFHX4, PRRC2C, SHPRH, UBN2, RUNX1T1, BRD10, NIPBL, ERC1, RPAP2, KMT2C, GOLGB1, SPDYE16, UTRN, BAZ2B, ABI2, CNOT4,
SPEN, ANKRD36B, AGO3, KIAA1328, CCDC122, PEAK1, FBXL20, CLASP1, ALMS1, PCDHA4, KAT6B, CCDC30, CBX5, TJP1, CCDC144BP, MPV17L, USF3, ASH1L, PATE4, NHSL2, FAM241A, CYP3A5, GATAD2B, C4BPB, KMT2E,
MIPOL1, MTRFR, HIVEP1, SPINK9, AKAP9, WNK1, NCOA6, SLFN12L, CHD6, YLPM1, PHF3, BDP1, FRK, NEDD4, RDH16, KANSL1, POTEC, CREBBP, PGM5P2, ALG11, KYNU, ZNF445, CENPC, FAM228B, MYCBP2,
ANKRD36BP2, DPY19L2P2, PCM1, ZNF814, ATP10B, TUT4, REL, AC008072.1, NBPF9, PDE6A, ANKRD17, EYS, RP11-124L9.2, TCAF2, ZNF670-ZNF695, ZNF493, RSF1, ATXN2, HYPK, SFT2D2, RASEF, XRCC2, CYB5R5, ZNF407, INTU,
ZNF91, GADL1, HTN1, CFLAR, TTC34, RBM28, ZNF713, MAML2, ACSM2A, WDPCP, ZC3H13, AAK1, ADAMTSL3, RP11-455G16.1, CFAP251, MTCL2, C2CD3, TEX9, BLOC1S6, CCDC171, MYLK3, SCAF4, STK33, NFIA, HECTD4,
CBFA2T2, RP1-76C18.1, AKR1B15, ZNF264, ZNF609, FAM193A, SETD5, NRDE2, AC073333.1, ABCC9, UNC80, RP11-386I23.1, HIPK2, INO80C, RP11-536C10.3, LINC02898, LPP, HELB, CLIP1, PCDHB13, CPLANE1, GLB1L3, ZNF471, GALR1, NCOR1,
ADGRF1, NCOA1, CTCFL, KAT6A, SEC14L6, ATXN3, CCDC125, ZNF347, SCAPER, AL023806.1, OLA1P3, KMT2D, ASB3, TPH2, ZC3H11D, HELZ, CCDC144A, ZNF660, EPPIN, AC090094.1, NF1, KPNA5, ARHGEF9, ZNF793, ERVW-1,
SYNE2, HTN3, MDM4, TMEM45A, UGT1A1, RP11-188C12.2, ATP9B, TBC1D32, TMEM106A, RP11-162G10.1, PPP5D1P, SRCAP, ZNF562, KCNC4, MCF2L2, FBXL2, FGF13, ZSCAN30, QSER1, RP11-10O17.1, FBXO15, FSIP2, LCLAT1, HTRA4, KIAA2012,
MAML3, CDK12, ODF2L, TPR, RP11-307A17.2, NFX1, ZNF585B, DIP2C-AS1, EFHC1, SHISA9, LRIG2, SYNRG, MACF1, MYORG, LATS1, KCNV1, SMAD2, TBC1D8B, HYKK, ZFP42, PCDHB11, CNKSR3, SLC27A5, CYB5R4, C5AR2,
RP11-15J10.8, KCNB1, SCD5, CHD9, KIF6, ZNF850, RNFT2, TMEM236, TNFRSF9, C12orf60, ZNF587, SMG1, GABPB2, SULT1B1, ASXL2, AFF1, RLIMP1, SLC60A2, RP11-9J18.1, GIGYF2, PHACTR4, ACSM2B, DENND2C, C2orf81, ZNF665,
HUWE1, PLEKHA5, ZKSCAN3, NPAP1, KLRD1, ASTN2, ANKRD20A19P, DNAH7, BCAS4, BRD4, OFD1P17, ZNF519, SPEF2, NWD1, ZNF782, FAM227A, ANXA13, TREH, RP11-484L7.2, DMD, SLC6A20, MTCO1P11, SLC35E3, ARID1B, BCAS3,
SBF2, CCDC169, LIN28A, ZNF470, KLF3P1, GPR82, RPS6KA5, CDH8, EFCAB6, NFAT5, GOLGA8R, IYD, C15orf40, OR7D2, DDHD1, CEACAM8, FUT2, ALOX12P2, NPIPB4, MORC4, KCNJ6, CEP350, SSBP2, CTD-2554C21.2, FTO
